Organism: Homo sapiens
Source: Harmonizome dataset Reactome Pathways 2024
Set type: pathway
Association: protein-pathway associations from curated pathways
Measurement: association by literature curation

Genes (33):
- AKT2 (AKT serine/threonine kinase 2)
- CD28 (CD28 molecule)
- LCK (LCK proto-oncogene, Src family tyrosine kinase)
- GRAP2 (GRB2 related adaptor protein 2)
- PIK3R2 (phosphoinositide-3-kinase regulatory subunit 2)
- THEM4 (thioesterase superfamily member 4)
- CDC42 (cell division cycle 42)
- PIK3R1 (phosphoinositide-3-kinase regulatory subunit 1)
- FYN (FYN proto-oncogene, Src family tyrosine kinase)
- MTOR (mechanistic target of rapamycin kinase)
- RICTOR (RPTOR independent companion of MTOR complex 2)
- AKT3 (AKT serine/threonine kinase 3)
- PAK2 (p21 (RAC1) activated kinase 2)
- RAC1 (Rac family small GTPase 1)
- PIK3R3 (phosphoinositide-3-kinase regulatory subunit 3)
- VAV1 (vav guanine nucleotide exchange factor 1)
- CD86 (CD86 molecule)
- GRB2 (growth factor receptor bound protein 2)
- MAPKAP1 (MAPK associated protein 1)
- TRIB3 (tribbles pseudokinase 3)
- PDPK1 (3-phosphoinositide dependent protein kinase 1)
- YES1 (YES proto-oncogene 1, Src family tyrosine kinase)
- PAK1 (p21 (RAC1) activated kinase 1)
- LYN (LYN proto-oncogene, Src family tyrosine kinase)
- MAP3K14 (mitogen-activated protein kinase kinase kinase 14)
- CD80 (CD80 molecule)
- AKT1 (AKT serine/threonine kinase 1)
- MLST8 (MTOR associated protein MLST8)
- PAK3 (p21 (RAC1) activated kinase 3)
- PIK3CA (phosphatidylinositol-4,5-bisphosphate 3-kinase catalytic subunit alpha)
- SRC (SRC proto-oncogene, non-receptor tyrosine kinase)
- MAP3K8 (mitogen-activated protein kinase kinase kinase 8)
- PRR5 (proline rich 5)

Gene set: CD28 co-stimulation
Link: https://reactome.org/PathwayBrowser/#/R-HSA-389356
